Disease: Ritscher-Schinzel syndrome 2
Species: Xenopus laevis
Database: Alliance of Genome Resources disease annotations
Description: A Ritscher-Schinzel syndrome that has material basis in mutation in the CCDC22 gene on chromosome Xp11.
Identifier: DOID:0060572
Synonyms: CCDC22-RELATED CONDITION; RTSC2
Parent terms: is a Ritscher-Schinzel syndrome; is a X-linked recessive disease; is a intellectual disability
Evidence codes: IEA electronic annotation

Associated genes (2):
- ccdc22.S (coiled-coil domain containing 22 S homeolog): implicated via orthology, IEA based on CCDC22 (Hsa)
- ccdc22.L (coiled-coil domain containing 22 L homeolog): implicated via orthology, IEA based on CCDC22 (Hsa)
